Curated Gene Ontology annotations of one organism
Evidence codes: ISS sequence or structural similarity

L-tryptophan catabolic process (biological process, GO:0006569)
- kynA (Tryptophan 2,3-dioxygenase): involved in, ISS
- kynB (Kynurenine formamidase): involved in, ISS

glycerol metabolic process (biological process, GO:0006071)
- glpK (Glycerol kinase): involved in, ISS

L-tryptophan 2,3-dioxygenase activity (molecular function, GO:0004833)
- kynA: enables, ISS

arylformamidase activity (molecular function, GO:0004061)
- kynB: enables, ISS

glycerol kinase activity (molecular function, GO:0004370)
- glpK: enables, ISS

heme binding (molecular function, GO:0020037)
- kynA: enables, ISS

transaldolase activity (molecular function, GO:0004801)
- tal (Transaldolase): enables, ISS

Organism: Burkholderia orbicola AU 1054
